# HCC2911

Organism: Homo sapiens
Source: Harmonizome dataset Klijn et al., Nat. Biotechnol., 2015 Cell Line Gene Expression Profiles
Set type: cell line
Association: gene-cell line associations by differential expression of gene across cell lines
Measurement: gene expression by RNA-seq

cell line derived from breast (Klijn et al., Nat. Biotechnol., 2015)

High expression (1388):
GDAP1, ZSWIM8-AS1, TEX14, PPCS, MKS1, GPR108, FOXJ3, MED13, CMYA5, SPOPL, ZSWIM8, MTMR4, SNAP47, LOC100130093, JMJD4, ZNF678, TMEM184C, IRX5, VDAC2, SLC43A2, DDX42, IP6K2, APBB2, CRNDE, ZFX,
PIAS4, LOC100287837, PSEN2, ZNF555, ZBTB7A, MXD4, KMT5B, GNA11, PPP3CB, HELZ, PPP1R16A, ARHGEF17, MED13L, ARF1, COX6C, SHPK, DLG5-AS1, H2AJ, DYNLL2, KAT6B, SLC9A8, PTPN1, NDST2, MIR5047, TLK2,
MIR3064, RNFT1, METTL2A, CCDC30, PARD6B, MIR3615, C1orf35, RGS11, RHPN1, ZFTRAF1, ANKRD17, GPR137, TCTN1, STARD10, PLEKHM1P1, INTS2, GRSF1, B4GALNT4, P4HTM, HEBP1, IBA57, WDR6, MAP3K21, LRPAP1, COX18,
ZNF554, HTR7P1, PCNX2, GRINA, SCMH1, ZZEF1, POMGNT2, CCNG2, STRADA, POTEF, GATA3, VEZF1, ZNF778, SEC24C, DDRGK1, COX11, SLC39A6, FAM168A, ACBD3, ZMIZ1, MAP3K3, GUK1, LOC100130027, DCAF7, MIR4315-2,
ZNF517, CCNI, NAT1, AP3M1, RBL2, EGLN2, RAB4B-EGLN2, GPS1, LMNTD2, SLFNL1-AS1, FAM110A, MRPS23, SLC35H1, ZNF239, MIR4737, RNF123, RABEP1, RMND1, PRMT9, LOC692247, NFYC-AS1, FTO-IT1, RPS6KB1, DALRD3, DCPH1,
MRPL55, LOC100131132, EBF4, CCDC47, MCCC2, RNF121, PEX11G, USP30, DGKE, TRIM11, DDX27, CYB5D2, STC2, PIP5K1C, MPHOSPH10, SUPT4H1, LIPT2, HEATR6, KRT10, FAM234B, SETD1B, TMEM64, FAM174A, GPD1L, DLG5,
ELP2, NCOA2, TMEM254, ZNF613, NLGN2, RBM6, NUMA1, KCNQ4, ABCA2, FBXO21, APPBP2, SGSM2, TRPS1, OPLAH, TMEM115, NDUFS8, COIL, NFYC, SLC25A30, RAB40B, CSNK1D, SLC66A3, TMEM254-AS1, MSS51, FZR1,
CAMK2G, GJA9-MYCBP, MYCBP, TACO1, LINC00987, PIGS, TEX264, RFNG, TENT5A, PSMD12, TBC1D9B, RNF169, LOC93622, KIFC2, TMEM94, AKTIP, DNAAF1, DDX5, SLC7A2, BRIP1, ULK2, AMFR, MIR637, SLC6A9, RETREG1,
MIR3620, ZMPSTE24, PLXNB1, ZNF350, TTC23L, PIGQ, ANXA7, EEIG2, LOC100287896, ZDHHC24, CCDC78, BMS1P4, PPP6R3, POLR3A, IDUA, ABCC5, MYL5, CDIPT, RHPN1-AS1, PPM1D, ZNF649, FOXD2, RAB2A, LRRC14, ZFP69,
ADK, ZNF557, TESMIN, RAD51C, ZCCHC8, ACOT1, RSF1, TANC2, TRAPPC5, CYB561, CUEDC1, PCP2, CAPS2, SLC12A5, TSPYL1, MROH1, CCDC24, SIPA1L2, PRDM4, MIEF2, PTPN11, PGS1, SCAP, IGHMBP2, PCGF3,
LOC642361, LRTOMT, AQP11, TEX2, LAMTOR1, LRRC24, MAU2, RAB30, REST, SDE2, FAAH, MROH8, ZNF615, FOXH1, NUDT16, MIR4800, STX16-NPEPL1, DENND6A, HECTD4, USP32, SMARCD2, ATP6AP1, TLE2, JMJD1C-AS1, AKAP1,
HIVEP3, XYLT2, LAMB2, FBF1, RRAGC, UQCC6, NEK4, CLTC, NPDC1, TMEM80, ZNF605, NOXA1, SIN3B, ARHGAP39, TMEM70, EXOC7, ALG8, NAA60, TRIM37, PEDS1-UBE2V1, RLF, RAB6A, CHCHD1, HEXD, MBD6,
HSP90B1, LRRC45, DHRS13, UNC119, CPT1A, TRIB1, ZNF91, PPM1E, PSMC5, AKIRIN1, CAMK2B, TSPOAP1-AS1, FBXO36, CAMSAP3, TCF25, ELMO2, MAP2K4, ARHGAP27P1, LRIG1, PIGL, SPNS1, CHD6, MIR324, PPIF, URAHP,
PDK2, PGCKA1, LYRM9, DHCR7, SFXN2, NPEPL1, RSAD1, THAP12, NDUFS5, TTC13, NHERF1, MAPK15, ZNF335, PIK3R2, ABCB9, TADA2B, SRSF6, TMC4, ARL6IP4, FAM193B, SOCS3, TMED2, UBP1, MALINC1, RECQL4,
SNORD12B, RNF187, FAAP100, SMIM7, CEP95, DAPK3, RANBP17, LRRC56, KCTD3, PDPK1, RPN2, SECTM1, CELSR2, KCNJ13, NDUFC2, PXMP2, GNAS, ZNF251, YPEL2, ARFGEF1, AFDN, TSNARE1, TMEM106C, EXO5, RIBC1,
CLPTM1, JMJD1C, PIK3R3, MRTFB, UBE2V1, ANAPC15, SNORD12, ZNF595, FSCN2, MIR937, SNORD87, SAP30L, SHROOM2, HID1, ZNF629, PDXDC2P, TSNAXIP1, TSKU, CXXC5, ARV1, BPNT2, NME3, MZF1, LAPTM4B, ITPKC,
MIR3652, SPATA2, ZBTB42, RBSN, BRWD1, PIGT, ABAT, HAGHL, IQCN, ZNF500, MCM9, INPPL1, MBTPS1, RNF114, H4C16, MSI2, RALGAPB, ULK1, ZNF7, SNORA67, CNOT6, RSPO1, RNF224, PSKH1, MTHFD2L,
P2RX4, TARBP1, TRAM2-AS1, CLPB, CAPN7, TBCD, WNT9A, MOB1B, TM7SF2, DNAJB12, STXBP2, MLYCD, CACFD1, EME2, PANK3, ATP9A, INSR, SREBF1, PEBP1, DHX40, NDUFC2-KCTD14, IP6K1, PAAF1, FASN, SPATA2L,
UNC119B, MMP25, VPS28, RGL2, ZACN, DELE1, ANO8, PLXNA3, HIP1R, LINC00630, MAST4, CLCN2, PCIF1, COG1, SIGIRR, QRICH1, ABCA3, PYCR3, KDM5C, REEP6, TIGD5, PCSK4, MIR4691, TATDN2, VMO1,
ZNF680, EMSY, TP53INP1, POTEKP, GINM1, USP35, DGKQ, TOM1L1, BOD1, TP53I13, RBBP8, PPM1J, TTC39A, INCA1, PTPRG, MTDH, GLO1, GREB1, FRS2, ZNF354B, DBNDD1, EIF4E3, TRAPPC9, FAM234A, GABBR1,
PFKFB1, PHLPP2, TMEM74B, TNK2-AS1, SRSF1, LUC7L3, TSEN54, ZFP41, MIR4749, PITPNA, SPPL2B, ZNF706, TMEM175, DHRSX, HAGH, ASPNAT, LMF1, CLK4, TENT4B, ATP6V0C, VPS37C, USP54, BLTP2, INPP5J, KCTD18,
EFNB3, HEMK1, FOXK2, CCDC57, LINC00674, RPS24, VPS9D1, ESRP2, UBE3B, SPSB3, GPAA1, KDM4A, CRLF1, TMEM129, ZNF236, FCRLB, NSD1, GOLGA2P5, SLC35E1, ACOT2, RPS15, RAB11FIP3, POLE, TBC1D9, ZFP62,
CASKIN1, CASKIN2, TESK2, FBXW4, TTC19, TMEM150C, GDF9, SEMA3F, GNG13, RIPOR3, MED12L, CLUHP3, ZNF37BP, OGFOD2, PRRT3, CDK3, SIRT3, PYCR2, PCNX3, PEX7, VWA5B2, EPHA4, SEPTIN4, NICOL1, MCEE,
CHD3, TEN1-CDK3, PREX1, DDB1, OSBPL8, UVSSA, CYB561D2, METTL26, SKP1, LOC100506753, PARD3B, PTOV1, TNK1, HMG20B, TRIT1, NELFCD, SMPD2, PEDS1, TAOK1, KIAA0753, PLIN5, WBP1, CCDC71, SNORA71E, PMP22,
CAMTA2, DRC4, ADIPOR2, H2BC21, ADNP, NADSYN1, BTRC, SYNE4, SFSWAP, ZNF446, ABCC11, FBXW8, ELOVL5, MAGI1, FOXO6, RHBDF1, DPH1, KDM6B, TMEM134, RPL29, LOC390806, ARHGAP44, YPEL3, ADPRHL1, MRPL54,
ZNF213, CLNS1A, ABCF3, LAG3, SMG8, SLC35B1, CDK19, WWOX, SLC34A3, AMZ1, MRFAP1, BRD8, ZBTB2, ARFIP2, TP53RK, HRAS, FAM86C1P, ZNF621, EEF2, TUBD1, SEPTIN11, INO80D, REEP5, IL18BP, SLC25A10,
DNAH10, MST1, CLBA1, SGK3, USP36, ZMYND10, RAB5B, FKBP4, RIMKLA, SPIN2B, PLEKHH2, NEAT1, CREBBP, PHKG2, STX16, UBE2W, PABPC4, CFAP20DC, PPT1, PHF20L1, ZMYND11, KCNK6, RNF208, LOC100507419, TCEAL3,
LOC100131691, ANXA9, C8orf44-SGK3, ENGASE, ARL1, CARF, RBM5-AS1, C9orf163, PPFIA1, DMAP1, ACER3, MCM3AP, RAET1E-AS1, BAP1, FBXO9, APBB3, RAPGEF6, PIGO, SNED1, CDC42BPA, UFL1, PTPMT1, COPS9, FSAF1, KAT7,
PRRT2, SLC33A2, EPM2AIP1, ZNF703, PTDSS2, PPIE, ZNF217, C17orf100, BAIAP3, TLE5, D2HGDH, PDIA6, CLDN7, AP5B1, HDAC11, UBE2Z, TMTC3, VPS13B, PARD6G-AS1, SCRIB, TUSC2, SRCAP, EP400P1, KCTD21-AS1, TOB1-AS1,
ZNF707, COMMD5, EMC3, KCNMB3, DCK, METRN, MZT2B, FZD6, SEMA3F-AS1, BRI3BP, PDZK1, SLC25A29, ZNF664, BRICD5, SIAH2, NDUFS1, DNASE1L2, TLE3, CPNE3, IKZF4, COL11A2, SYNGR2, LOC100289580, TTC3P1, SLC75A1,
NR3C1, EPN3, SRSF9, ZBTB4, ACTR8, FCSK, ICA1L, WDR97, LOC100129917, SMAP2, ZGLP1, KDM2B, VMP1, ASAH1, TMA7, FTSJ3, MAML1, NEIL1, RECQL5, C17orf58, ARRDC4, DOCK3, GLB1, SP1, TPBG,
TCEAL4, CDK16, BICDL1, PKD1P1, COA4, ATN1, LSS, ATP6V1C2, ATP6V1H, HNRNPUL1, MAPKAPK5, BCL2, ZNF77, PPIL6, MCRIP1, AK9, ACAD10, MPP2, MAFG-AS1, CSAD, ALDH6A1, CEBPB, DNALI1, H1-10-AS1, SAMD8,
GTF3C1, SEZ6L2, SLC26A1, UBE2F, ALDH3B2, GP1BA, KICS2, DPY19L4, ZNF16, FBXL16, SF3A3, BPTF, ATG16L2, RAB40C, AMZ2, ZNFX1, AKT1, BAG3, KDM4A-AS1, ZBTB47, REL, TMEM179B, CACNA2D2, HSF1, UBFD1,
FAM193A, MTERF2, INPP5K, KCTD11, RALGPS1, ARL3, DVL3, PIN1, PELI3, ZSWIM7, LDB1, JUND, OXLD1, MLXIPL, CRELD1, APEH, MIPEP, EPB41L5, PATJ, STAU2, PEX11A, FYTTD1, BLTP1, COPE, UTP11,
NPRL2, ZNRF1, NRBP2, MIR423, CAMKK2, DLG4, TCTN3, MCOLN1, LOC728613, METRNL, AMIGO3, CANT1, REEP3, NINJ1, SYT12, ALG3, ABHD8, CNOT6L, VAMP2, CACNA1H, SLC39A3, ACADSB, TRIM25, SPAG5-AS1, DNAH17,
SLC26A11, TJP3, H3-3B, IFT140, TYSND1, TRIM45, TNK2, DNAJC27, PACS2, WBP1L, TPCN2, RBM5, OVCA2, SUDS3, ERMARD, CACNA1I, NUBP2, GOLGB1, PRPSAP1, LRP5, ATP13A1, LOC220729, RNASEK, RC3H2, SNORA55,
FN3K, PPP1R3D, MOCS3, PCED1A, UBXN2B, CMTM8, AMZ2P1, NR2F6, FBXL6, C8orf33, NAA25, KCTD21, ZFP64, SEPTIN8, SENP6, MINDY1, DHX30, NCOR1, PGP, TSPYL4, RNASEK-C17orf49, NAGK, COMTD1, FITM2, MALAT1,
EGFL7, PIEZO1, PISD, SMPD5, CHPT1, CRAMP1, DBP, MRPS26, DDX54, CEP170B, ACADVL, CFAP73, ZNF681, TEN1, SACK1H, RMND5B, MON2, STIMATE, IBTK, VPS37D, CFAP70, CNNM4, EIF3C, SH3GLB2, VPS9D1-AS1,
PHF12, SEPTIN7P2, RPL15, ATP7B, RITA1, ATRX, OGFOD3, MBTD1, NUDT16L1, LOC100130950, ASTN2, ZNF771, KLHL17, ARMC1, NCLN, XBP1, ERGIC3, OSGIN2, TIMM13, LTO1, GDF1, TMEM45A, TMEM67, ANKMY1, EEF1D,
CCDC40, ERMAP, GRHL1, SPRN, CCDC7, TESK1, ANAPC11, PHC3, MGAT4A, RASGRP1, OSR2, LRRC73, MEIS3, GFER, FBRS, NBEAL2, MIR4667, BBOF1, ATG4D, SSPOP, KIF9, ZNF358, C8orf82, ENPP1, MACF1,
FGD5-AS1, SOX12, ZFYVE27, MAMDC4, AGAP1, DDR1, BMPR1A, BBS1, APOOL, CTTN, SPPL3, HIPK3, PDS5B, ULK4, FAM47E, BMP8B, MIF4GD, DAZAP2, SMCR8, LOC100130746, CISH, MAGEF1, GORASP1, TLCD3B, NCOA1,
ANKFY1, CPSF1, DIP2C, IQSEC1, COL12A1, LZTS2, RELT, SELENBP1, SETD2, OTUB1, ADAMTS13, SNHG9, LSM4, KMT5C, OSBPL9, ACTA1, LOC100288152, BBS5, SGTA, LTBP1, KMT2D, RMDN1, DCAF5, XRRA1, COL9A2,
THSD4, PIGP, BTD, REEP1, HTT, UNK, APRT, TTC8, MT-ND5, MIR939, GREB1L, GNPTG, NKAIN1, PIK3CB, CERS1, LMBRD1, CIRBP, TGIF2, PPDPF, BAD, TRIM17, ZC3H13, TSPAN13, OLFM2, RGL3,
HPX, GPT, POLDIP2, PBLD, MPV17L2, ADCY9, LRP11, KDM6A, ZMYND12, FGFRL1, JPH3, ZNF853, RAI1, AMIGO1, AACS, BLTP3B, UBR3, SNORD58B, PRKAR2A, MAPK9, NDFIP1, GATD1, CLK1, MGRN1, CD302,
DYRK1B, H2BC18, EOLA2-DT, SNRNP25, TMEM8B, STT3B, TOB1, AHSA2P, CELSR3, WDR90, SAYSD1, DUSP8, B4GALNT3, CMTM4, PTPRG-AS1, SYTL2, WNK2, ARRDC3-AS1, LOC100289511, LMTK1, PCTP, MAF1, LATS1, GATC, ADHFE1,
FBXO41, CTPS1, UTP3, TRIM52, BCL7A, SLC25A38, KATNIP, AMHR2, ATP6V0B, PAN2, FAM131A, KCTD15, RNF139, LOC100506551, CERS6, TCTN2, ANKRD13D, REX1BD, ECHDC2, GSTM3, DERL1, KDM7A-DT, PFKL, BCKDHB, NECAB3,
CDV3, LIN9, REV3L, TDG, COL2A1, ATXN7L3B, SLC35E2A, PHACTR1, GTPBP3, SLC35A1, BAHCC1, ERVK13-1, MST1P2, PCYOX1, LOC732360, EAF1, E4F1, ZFAS1, LOC100049716, FBXO31, RNF4, CHD5, PARP1, CRAT, PRRG2,
SRRM2-AS1, OAZ1, INO80B-WBP1, ZNF512B, SUMF1, PLEKHG4, GSK3B, EVL, ZNF624, DNASE1, LRP3, CDK10, PLEKHH1, SLC27A1, ZNF337, MYO6, DCAF4, PSMG3-AS1, CYC1, DIABLO, ANTKMT, GOLGA3, DNAJC27-AS1, AGO2, TMEM59,
SPRYD3, LOC100130987, ARAF, PLD6, ORAI1, DCAF11, ZNF107, RPUSD1, CHFR, TNRC18, IRS2, TIMM29, POLD3, DGAT1, MSI1, SCAMP4, TMBIM4, FUNDC1, TCEA2, TKFC, PAN3-AS1, ANGEL1, LTC4S, PHF2, FADD,
TINCR, SNORA60, PAGR1, CNNM3, LOC100288162, FAF2, IQANK1, EBAG9, SHARPIN, CST3, MIR4793, CARD19, ALG5, ACVR2B-AS1, SLC2A1-DT, LOC100129484, RHOT2, ABTB1, MED26, FBRSL1, UBR5, TSPYL2, NDUFAF6, AVIL, KLC2,
GRIP1, NMD3, LINC01089, LOC100506127, ZNF623, SLC25A39, THOP1, EP400, TRAF7, GCSHP3, COG3, ATPAF2, PCDHB13, PDHX, EMC2, ZFAND4, SHOC2, ANO10, ZXDA, MARCHF8, FBXO33, IQCE, RNASET2, MRFAP1L1, CFAP206,
RARA, MYBL2, BRF1, SSH3, ANKRD23, SFMBT1, NISCH, DDX49, APPL1, LOC100507520, HPS6, MACROD1, PNISR, KMT5A, CIAO3, SLC30A9, CFAP184, ADO, CAMK2N2, LPIN3, NR3C2, SLC49A4, CHTF18, SPG7, AGAP5,
SART3, RHOB, TMED10P1, GNB3, ABI2, PGLS, G6PC3, TM9SF2, DPM1, PCDHB10, ZRANB2-AS1, SLC22A5, CNOT2, PEMT, DNAH1, SLC5A2, KBTBD4, CFAP36, M1AP, PRELID3B, CARNS1, ZFC3H1, PER3, TRIM41, SIPA1L1,
DUSP2, FKBP8, RABEP2, KDM7A, GRK6, EMC6, RBAK, CHLSN, CA11, BRAP, ZNF696, CHMP1A, ZXDC, SEC16A, CTSF, MAPT, SIM2, UVRAG, CPLX1, TASOR, DYNLT2B, ZNF445, CTSZ, MFSD11, CERS2,
BCAP31, MBD5, BORCS7-ASMT, CABLES2, VCPIP1, C18ORF21, RAB24, AKAP17A, RPRD1B, POMT1, BTBD9, VEZT, WNT4, PHIP, RBM15B, FAM91A1, ZNF704, MBOAT7, RAB22A, EGLN3, DCUN1D2, ACACB, ADAM32, CAP1, MIGA2,
CFAP119, CBX8, MIR4701, MOCS2, SSBP4, RASSF7, KBTBD7, LOC100508329, H2BC7, CYB5D1, FLNB-AS1, WFS1, TPSG1

Low expression (232):
TOR1AIP2 ZC3HC1 XPR1 ACBD6 MRPS18C UBA6-DT TOR1AIP1 TNPO3 ANP32E METTL18 PLRG1 PRG4 MSRA CDKAL1 NME7 DYRK4 HAUS2 ECI1 CDCA7 GORAB ARHGAP11B GPR3 GLRX2 TSEN15 PFDN2
UTP6 SLC16A1-AS1 ASB3 TRIM68 GPR75-ASB3 PSMB2 ABRAXAS1 SNRPE SSBP1 SLC18A2 KIAA0586 THYN1 POT1 MYH16 GPR180 AK2 EXOC4 DCPS NIPA2 PPP1R3B RBM7 NOD1 RPA2 BET1 SLC2A9
PIPSL TBX21 THOC5 KIF14 ZBTB18 TEX28 TMEM126B PHF5A UCHL5 KLHL2 MEIS2 LRRC75B TFIP11 EIF3I FIRRM REXO2 YARS1 TRMT61B PAQR3 C1GALT1 HYCC1 SWT1 TRMT1L SMIM12 TMEM182
PSMC2 PITPNM1 LOC100130691 RPS6KA3 DDX10 UBE2T LOC727896 ZDHHC6 HOXA5 PSAT1 THAP9-AS1 TMEM39B CTSC HPSE ZNF281 SCLT1 ZNF333 SOX7 CDC73 MIR3917 TPR MDS2 RBM34 SEM1 LIPT1
LOC100288637 TMEM123 B3GALT4 LSM2 SPDYA TRIM14 HELQ XPNPEP1 SMC6 TRNAU1AP CEP350 ERI1 RHEBL1 YTHDF2 MRPS10 SIRAL1 BATF2 EED KLHL20 VPS50 MIR3940 ATM TSLIG1 TIMM17A NFKBIB
IPO9 SNUPN CASS4 TFB2M C6orf52 RGS2 TMEM126A BCCIP IFI35 ASNSD1 SDHD TAF1A MIR1825 PSMD5 SLC25A41 ARHGEF2 ZPR1 SPAG16 DESI2 RBM48 ADD3-AS1 HLA-DOB GHDC AGBL2 CDIN1
ADD3 NAPEPLD COA7 PUS3 CDK6 USP48 VARS1 ATP5MF ANGPTL6 PSPN CDCA8 NOX1 AGPS KHDRBS1 LOC100506136 SNX32 DBF4 MIR632 BRI3 PSMD4 CSTF2 CENPL TNFAIP8 TIPIN LINC00526
SFT2D2 GALNT12 YWHAG CHEK1 DCLRE1A KDM4D KLHL12 NECAP2 PRIM2 RNF2 GNL2 TPK1 BUD13 JRKL STAMBPL1 FCF1 SNRPD3 SRSF4 USB1 PPP2CB CAPZB PSPH GPATCH11 LOC100506472 TPRKB
GTF2H4 TMEM161B-DT EIF3D RNY5 YWHAH MAGOH ICMT-DT VASH2 NIT1 CLIC1 PDAP1 ZNF10 ARSK ACTR3 ADSL CKS1B LOC100132215 TOMM22 NMT1 MRPL2 QSOX2 EHBP1 NPAT DYNLL1 DEDD
PRKAA1 PICALM IRAK2 NUP210L STEAP1 RNF5P1 PPP1R18
